SCF-dependent proteasomal ubiquitin-dependent protein catabolic process
Macaca mulatta, Gene Ontology annotations

The chemical reactions and pathways resulting in the breakdown of a protein or peptide by hydrolysis of its peptide bonds, initiated by the covalent attachment of ubiquitin, with ubiquitin-protein ligation catalyzed by an SCF (Skp1/Cul1/F-box protein) complex, and mediated by the proteasome.

Identifier: GO:0031146
Synonyms: SCF-dependent proteasomal ubiquitin-dependent protein breakdown; SCF-dependent proteasomal ubiquitin-dependent protein catabolism; SCF-dependent proteasomal ubiquitin-dependent protein degradation
Parent terms: is a proteasome-mediated ubiquitin-dependent protein catabolic process
Aspect: biological process
Evidence codes: IBA biological aspect of ancestor; IEA electronic annotation

Genes annotated directly: involved in, IEA; IBA (8):
- BTRC (beta-transducin repeat containing E3 ubiquitin protein ligase)
- FBXL15 (F-box and leucine rich repeat protein 15)
- FBXL2 (F-box and leucine rich repeat protein 2)
- FBXL7 (F-box and leucine rich repeat protein 7)
- FBXO31 (F-box protein 31)
- FBXO38 (F-box protein 38)
- FBXO6 (F-box protein 6)
- FBXO9 (F-box protein 9)

Genes annotated directly: involved in, IBA; IEA (7):
FBXL17, FBXL3, FBXL5, FBXO2, FBXO4, FBXO48, FBXW7

Genes annotated directly: involved in, IEA (14):
- FBXO42 (F-box protein 42)
- FBXO46 (F-box protein 46)
- CUL1 (cullin 1)
- FBXL18 (F-box and leucine rich repeat protein 18)
- FBXW5 (F-box and WD repeat domain containing 5)
- RBX1 (ring-box 1)
- TNRC18 (trinucleotide repeat containing 18)
- FBXW11 (F-box and WD repeat domain containing 11)
- KIF14 (kinesin family member 14)
- CCNF (cyclin F)
- FBXO7 (F-box protein 7)
- FBXO24 (F-box protein 24)
- FBXO3 (F-box protein 3)
- FBXL20 (F-box and leucine rich repeat protein 20)

Genes annotated directly: involved in, IBA (19):
- A0A1D5R1M9
- AMN1 (antagonist of mitotic exit network 1 homolog)
- CUL5 (cullin 5)
- DMAC2 (distal membrane arm assembly component 2)
- FBXL12 (F-box and leucine rich repeat protein 12)
- FBXL13 (F-box and leucine rich repeat protein 13)
- FBXL14 (F-box and leucine rich repeat protein 14)
- FBXL16 (F-box and leucine rich repeat protein 16)
- FBXL21 (F-box and leucine rich repeat protein 21)
- FBXL4 (F-box and leucine rich repeat protein 4)
- FBXL6 (F-box and leucine rich repeat protein 6)
- FBXL8 (F-box and leucine rich repeat protein 8)
- FBXO17 (F-box protein 17)
- FBXO22 (F-box protein 22)
- FBXO39 (F-box protein 39)
- FBXO44 (F-box protein 44)
- FBXW4 (F-box and WD repeat domain containing 4)
- NCCRP1 (NCCRP1, F-box associated domain containing)
- SKP2 (S-phase kinase associated protein 2)
